CADM3
Homo sapiens, miEAA, miRTarBase mature

microRNAs (6):
hsa-miR-145-3p hsa-miR-377-3p hsa-miR-4643 hsa-miR-5689 hsa-miR-8064 hsa-miR-8485
